# MP:0010026 decreased liver cholesterol level

Organism: Mus musculus
Source: Enrichr library MGI Mammalian Phenotype 2017
Set type: genes associated with a phenotype

Genes (15):
Acot13, Scp2, Dgat1, Dhcr7, Dnajc15, Fabp6, Foxo1, Nr1d1, P2ry13, Pex2, Ppard, Sik3, Slc27a5, Srebf2, Stard10
